Organism: Homo sapiens
Source: Enrichr library Orphanet Augmented 2021
Set type: genes associated with a disease
Resource: http://www.orphadata.org/

Genes (101):
ACTL6B, ADCYAP1R1, ADGRA1, ADGRB3, APLP1, ASTN1, ATP1A3, ATP1B2, ATP2B3, ATP6V1G2, BRSK1, BSN, CA10, CACNA1B, CACNG7, CALY, CAMKV, CDK5R2, CELF3, CELF5, CEND1, CHD5, CLIP3, CLVS2, CNTN2,
CPLX2, CTNNA2, ELAVL3, GABRG2, GAP43, GDAP1L1, GNG3, GRIA2, GRID2, GRIK5, HPCA, HRH3, INA, JPH3, KCNC1, KCNJ9, KCNQ2, KIF1A, KIF5A, KIF5C, LHFPL4, LINGO1, LRRC4B, MAPK8IP2, MMD2,
MYT1, NACAD, NCAN, NDRG4, NEFL, NEFM, NOL4, NSG2, NXPH1, NYAP1, OLFM3, OPCML, PAK5, PIANP, PSD2, PTPRN, PURG, REEP2, SALL2, SCRT1, SEPTIN3, SHISA7, SLC35F1, SLC8A2, SLITRK1,
SNAP25, SNAP91, SNCB, ST8SIA3, STMN2, STMN4, STX1B, SULT4A1, SV2A, SYN1, SYP, SYT3, SYT4, TAGLN3, TCEAL2, TCEAL5, TMEM151B, TMEM179, TMEM59L, TTBK1, TUBB2B, TUBB4A, UNC13A, VSTM2B, ZCCHC12,
ZDHHC22

Gene list: Autosomal dominant Charcot-Marie-Tooth disease type 2 due to KIF5A mutation ORPHA:324611
